Set: RPA1
Species: Homo sapiens
Database: Harmonizome dataset MSigDB Cancer Gene Co-expression Modules
Description: replication protein A1, 70kDa.  (NCBI Entrez Gene Database, 6117)
Link: http://www.broadinstitute.org/gsea/msigdb/cards/MORF_RPA1
Set type: co-expressed gene
Association: gene-gene associations by co-expression of genes across collections of microarray samples
Measurement: gene expression by microarray or RNA-seq

Genes (83):
ACTL6A, AIMP2, ANP32E, BUB3, CFDP1, CLNS1A, COIL, COPS5, CYB5B, DDX39A, DEK, DHX15, EIF2B4, ELAC2, FBXW11, G3BP1, GPAA1, GTF2H1, HAT1, HDAC2, HNRNPA2B1, HNRNPA3, HNRNPAB, HNRNPF, HNRNPK,
HNRNPM, HNRNPU, HSPA8, ICE1, IFT25, IK, ILF2, KARS1, KHDRBS1, LYPLA1, METAP1, MSH2, MTA1, NCBP2, NUP153, NUP188, NUP50, OSR1, PARG, POLE3, POLR2I, POP5, PRMT1, PRPSAP1, PSMB6,
PSMD7, PTGES3, PWP1, RAC1, RAD21, RAD23B, RBMX, RFC4, RPA1, SART3, SDHA, SET, SHMT1, SNRNP200, SNRPD3, SOD1, SP3, SPCS2, SRSF1, SRSF10, SRSF3, SSRP1, SUMO1, SYNCRIP, TDG,
TMEM106C, U2SURP, UNG, USP1, XRCC5, YWHAQ, ZCCHC8, ZZZ3
